Set: MP_VESTIBULAR_HAIR_CELL_DEGENERATION
Species: Mus musculus
Database: MSigDB 2026.2.Mm, Mammalian Phenotype Ontology
Description: degeneration or loss of the sensory epithelial cells of the maculae and cristae of the membranous labyrinth of the inner ear which are normally in synaptic contact with the vestibular nerve
Exact source: MP:0004324

Members (15):
Ap1g1 Kcne1 Slc26a4 Myo6 Ush1c Espn Pcdh15 Kit Clic5 Tmprss3 Kcnj10 Grxcr1 Ush1g Wfs1 Pou4f3
